Organism: Homo sapiens
Source: miEAA, NPInter mature

microRNAs (20):
hsa-miR-1207-3p hsa-miR-1251-5p hsa-miR-148a-3p hsa-miR-148b-3p hsa-miR-15a-3p hsa-miR-194-3p hsa-miR-1972 hsa-miR-222-3p hsa-miR-30c-1-3p hsa-miR-30c-2-3p hsa-miR-3151-5p hsa-miR-3202 hsa-miR-34a-3p hsa-miR-34c-3p hsa-miR-4270 hsa-miR-4271 hsa-miR-449a hsa-miR-449b-3p hsa-miR-646 hsa-miR-936

microRNA set: C19orf77
